# Dsl1/NZR complex

Organism: Caenorhabditis elegans
Source: Gene Ontology annotations
Aspect: cellular component
Evidence codes: IBA biological aspect of ancestor

A multisubunit tethering complex, i.e. a protein complex involved in mediating the initial interaction between vesicles and the membranes with which they fuse, that is involved in trafficking from the Golgi apparatus to the ER. In Saccharomyces cerevisiae the Dsl1p complex contains Dsl1p, Tip20p, and Sec39p.

Genes annotated directly (2):
- czw-1 (Centromere/kinetochore protein zw10 homolog): part of, IBA
- smgl-1 (Neuroblastoma-amplified sequence): part of, IBA

Identifier: GO:0070939
Synonyms: Dsl1p complex; NZR complex
Parent terms: is a vesicle tethering complex; is a endoplasmic reticulum protein-containing complex
